PMC2809500__F4
Homo sapiens, Harmonizome dataset PFOCR Pathway Figure Associations 2023

Proteins upregulated during time course analysis in lung or bronchoalveolar lavage fluid (BAL) following intra tracheal instillation of 20 µg carbon nanopaticles (CNP) (Pathway Figure Optical Character Recognition, )

Study: PMC2809500
Link: https://pfocr.wikipathways.org/figures/PMC2809500__F4.html
Set type: pathway

Genes (9):
- APCS (amyloid P component, serum)
- CCL1 (C-C motif chemokine ligand 1)
- CRP (C-reactive protein)
- CSF1 (colony stimulating factor 1)
- EDN1 (endothelin 1)
- FGA (fibrinogen alpha chain)
- IL18 (interleukin 18)
- THPO (thrombopoietin)
- VWF (von Willebrand factor)
